# laminin-411 trimer

Organism: Sus scrofa
Source: Gene Ontology annotations
Aspect: cellular component
Evidence codes: IEA electronic annotation

A laminin complex composed of alpha4, beta1 and gamma1 polypeptide chains.

Genes annotated directly (3):
- LAMA4 (laminin subunit alpha 4): part of, IEA
- LAMB1 (laminin subunit beta 1): part of, IEA
- LAMC1 (laminin subunit gamma 1): part of, IEA

Identifier: GO:0043257
Synonyms: laminin-411 complex; laminin-8 complex
Parent terms: is a laminin trimer
